Organism: Homo sapiens
Source: Harmonizome dataset Pathway Commons Protein-Protein Interactions
Set type: interacting protein
Association: protein-protein associations from low-throughput or high-throughput protein-protein interaction data
Measurement: association by data aggregation

Genes (1192):
SMU1, KRT1, DDX27, TFB2M, EPPK1, PCBP2, BAG2, SPIN1, EXOSC5, VANGL1, SETX, NFKB2, UBE2S, CMSS1, ARHGEF1, DHRS2, SRSF12, TIA1, SMN2, GNL3, POP4, AQR, SF3B4, ZCCHC10, SETD1A,
DDX23, ZC3HAV1, CLASP1, MED7, PRPF31, MED13, PFKM, QARS, HSPA8, DDX42, CCDC124, INTS6, RPL4, RAVER1, SRSF11, DGKE, RPS6, BCLAF1, MED22, SHROOM3, FUBP1, POLR3E, RNF17, IMP3, HNRNPK,
ZC3H11A, POLR2H, EIF2AK4, PLK1, NCAPH, SNRPA, SRSF2, LRPPRC, YEATS4, AP3S1, PUF60, RPN2, NUCLEOLIN, NOP10, H3-4, GNB3, SENP3, MED30, PAK4, RPS11, TCP1, ADNP, CENPF, CNOT3, KRT9,
VBP1, RPL31, TANC2, MED21, SNRPB2, UPF1, EXOSC6, DROSHA, PPP1R12A, H1-2, NOC4L, ATIC, SNRNP70, TSLIG3B, HDAC2, PSMC3, KRT16, RARS1, LIMS1, CCAR1, ATP5F1B, KRR1, NAT10, RPS3A, SHC1,
POP5, CHCHD1, VIM, AHCTF1, ARHGAP21, AP3M1, RPS23, RPS4X, RPL7, PRMT1, RPP30, MAP3K7, YWHAG, FMR1, CCT4, EIF3A, UBN1, RPS24, RBM17, BRIX1, MRE11, MTA2, YTHDF2, CARD10, IPO4,
SRPK3, RPS26, SMC4, EIF4G2, ALMS1, CUL1, SMARCAD1, MAPK12, RBM3, EIF4H, SSB, GTPBP1, NPM1, LUZP2, SPEN, MED12L, APEX1, PHGDH, ERAL1, IGF2BP1, CDK7, RPS6KB2, POLR2J, ZC3H13, PCBP1,
DECR1, BRD2, RFC5, HNF4A, MAP2K4, NEDD8, MED4, GPATCH8, WDR36, ANAPC5, RBM8A, RBBP7, GCN1, MED19, TUBB3, SMARCC2, ATP9A, RPL38, TRIP12, AP2M1, ZC3H4, MAP7, WDR18, KIF21A, C1orf35,
RBM14, RPL36AL, SND1, XPO5, ASPH, PIP4K2A, MED25, CADM1, DDX39B, YLPM1, BAZ1A, HNRNPA0, HNRNPA3, RBM39, AIMP1, MARS1, PSMD11, H2AC21, STAT3, ARHGEF6, TSR2, MSH2, RPLP2, H2BC7, KARS1,
NOP56, ENY2, HIC2, DDX17, ANXA7, TRMT1L, NUF2, KDM1A, EIF4A2, DCAF1, NXF1, DOCK5, IPO9, SFPQ, PSMC1, PDCD11, LARS1, TSLIG3A, HADHB, PLRG1, HSPA1B, RPS12, TRMT112, PRPF6, TMEM214,
MAP2K7, BRD8, MYO6, CLASRP, NUDT21, GTPBP4, ZNF281, CDK9, SRSF6, RRP1B, TRA2B, GAR1, SSBP1, KRT14, ZBTB7C, CDK19, RPL27A, HNRNPA2B1, EP400, LRRC1, EML4, TFRC, GMPS, MDN1, BID,
VPS51, SNRPA1, DYNC1H1, AP2A1, MOB1A, KHDRBS1, UBE2N, ARFIP1, SRPK1, LMO7, RFC2, PSMC5, MAGOH, EXOC2, CHERP, TRIM28, DNAH1, GID8, CTNND1, TAF5L, PHKA2, CCT7, SYMPK, TUBB, HIRA,
AIMP2, TOX4, FBL, SYNCRIP, CHUK, SCAF1, ANXA11, HACD3, TNPO1, UBB, EXOSC1, KDM5B, HELLS, UTP3, TPR, SRSF8, ABCF3, VPS33A, POLR2B, DTYMK, RPL13, MIDEAS, CIRBP, PGAM5, HDLBP,
ABCF1, TRMT10C, GRWD1, FN1, RPL23A, TUBA3C, DDX52, MTA3, RPS10, CNP, MED15, YBX3, RFX5, YTHDC1, TUBGCP4, MYOCD, GSN, HARS2, RPS15A, ARRB2, RBM45, EIF2D, EIF4E, NELFB, CLTA,
HNRNPUL1, TOP1, SEC24C, VARS2, DHX9, PECR, NSUN5, PSMC6, SNRPD2, SRP14, RPL17, CCT8, MLLT3, YBX1, STK38, RNPS1, SPTBN1, EEF1A2, PICALM, DNAJB11, NCOR1, IPO5, POLR3F, RBM7, SSUH2,
SEPTIN9, RPSA, ARHGAP17, ALKBH7, EBNA1BP2, UBTF, H4C6, CKAP5, HNRNPA1L2, DARS1, SIRT7, NARS1, SAG, DOCK8, TMOD3, LUC7L3, AP3D1, SRP54, SUMO2, KANSL1, MYH9, MED8, GULP1, MED28, HSP90AA1,
ACOT9, CDC40, POLR2A, MYL6, MAD1L1, RPS25, RCC1, RPL35, POLRMT, RUVBL2, SMARCB1, ZRANB2, STAT1, LARP1, PELP1, GTF2I, DEPDC7, PPIE, ROCK2, SRSF4, GTPBP10, LMNA, EWSR1, MYH14, DDX20,
MED20, SF3A2, PEG10, PRKRA, DDX46, SRRM1, AP3B2, CDC23, EHMT1, POLR3D, THAP1, ILF2, RBM10, NF1, SUGT1, DHX30, RBBP5, IK, PUS7, TRMT6, MED29, PPIH, TLN2, BRI3BP, SPATS2L,
LENG9, EPS8L2, ACTR3, DCTN2, EEF1A1, PUM1, TSR1, MARK2, EIF3L, SMURF2, AKAP8, PKN2, COPB2, MELK, API5, PSMD3, RPL8, PLA2G12A, MED27, CD2BP2, RTCB, DDX41, DDX19B, GTF3C5, SNX2,
RPL35A, GRB7, TAB1, MEPCE, RPS28, TF, CTNNA1, SREK1, ELK1, PFDN1, DNM2, CSNK2A2, VPS35, MTDH, POLR2F, EHD1, CAMK2D, ANAPC1, EIF3F, MED14, PDLIM7, EIF2B4, EXOC5, SMCHD1, HNRNPD,
NUP155, SEM1, GTF3C2, LRRC40, TRIM25, NACC1, HNRNPCL1, ACIN1, RANGAP1, MPP2, VPS33B, HDAC6, AP1B1, PYM1, SCML1, DDX50, ZC3HC1, LSM2, SMC2, EPB41L1, GOLGB1, MYO1C, RPL24, YWHAQ, GNB2,
NME1, CHD1L, PAK5, MRPS12, RPL7A, MYO1B, SNW1, SUB1, H2AC1, SRSF1, CDC16, BUB3, SCAF8, SUPV3L1, HCFC1, EHD4, CHTOP, CDK4, RAB11FIP5, NAA38, FANCD2, EIF4A3, CALM1, CSNK1A1L, DDX55,
MED13L, HLTF, H2AX, PRPF19, KHSRP, PABPN1, PPP1CA, POLR2C, SRP68, LSM4, TUBB2A, CUL5, SEH1L, CDC20, CAPG, SON, GPS2, PSMD1, CLINT1, SEC23A, DDX3X, EIF5B, CHD4, SPTAN1, SERBP1,
HSPA6, YWHAE, SNRPF, CSTF3, TUBGCP2, EIF3E, PA2G4, RBM23, STAU1, PSMC2, PELO, SGPL1, POLR3C, GLYR1, ORC3, MYBBP1A, NOP9, GATAD2A, KANK1, CCT3, SNRPB, CHD8, DDX18, TRIP13, SRSF7,
DEK, SCOC, MVP, DHX38, ARHGEF2, EXOC4, LSM6, SNRNP200, COPRS, MOGS, RPL36A, MED11, ANXA2, MRM1, DDB1, TRMT61A, RPS7, RPL6, MRM3, PRPF4, AIFM1, HSPA1L, USP7, WRNIP1, ZC3H18,
BTAF1, DDX54, DDX5, RPL19, GNB1, MRPS9, RAD50, LSM1, RBBP6, DPY30, MED18, CPSF2, DBR1, ASCC3, POLR3A, PGD, STAG2, RPL5, ELF2, KNL1, KPNB1, SF3B5, H1-1, CSDE1, BUB1,
HSPA12A, SF3B3, MAPK1, SNAPC4, WDR26, HSPA9, UBL4A, JUP, EEF1E1, ITPK1, HNRNPA1, H3-3A, RPL37A, CRNKL1, EIF2B2, CCDC9, DHX8, ARHGEF11, HNRNPH2, MAP3K1, PIP4K2B, MED16, AP3B1, FANCI, CDC5L,
SMARCC1, POLD1, TJP1, TARS2, TUT1, USO1, RPL26, P4HB, ETF1, ZNF787, ACTR1A, CCNB1, SF3B2, TRUB1, RPS14, POP1, ELP1, BCAS2, RPS6KA4, ZNF638, PFDN5, PFKP, RPS16, PIK3C2A, EPB41L3,
EPB41L5, TTN, FLNB, STAB1, PTBP3, U2AF1, PPM1A, LARP4, RPL15, CCT6A, ESR1, DDX19A, TBL2, PPFIA1, BRD4, RBM42, CPSF6, USP10, MAP4K4, WDR33, HMGB1, PSPC1, RTRAF, UBE2M, MAGOHB,
GAPDH, INTS8, RPL10, MARCKS, YWHAH, MICU1, ARHGEF12, FASN, CDKN2AIP, TUBG1, PEG3, ZC3H15, EMG1, FASTKD2, NSF, RPL18A, POLR2L, COPG2, BRD7, ACTL6A, MAGEE2, DHX16, RPS17, SMC3, RFX1,
GEMIN6, NOP58, ANAPC2, MED6, ACTR2, CWC15, RAD18, HNRNPAB, SNU13, HNRNPLL, BYSL, PPP2R1A, EIF4B, TBL1XR1, LONP1, DYNLL1, DKC1, PARVB, AFDN, CAPZB, DNAH2, HKDC1, S100A9, NAF1, SNX12,
HUWE1, HNRNPR, SIN3A, DDX24, TRIM21, INTS3, PLEC, SMC1A, CDC27, PSMD2, SNRPE, SCYL2, COPB1, XRCC5, ASF1A, GOLGA2, IGF2BP3, TUBA1C, FYTTD1, ILF3, MCM3, PPIA, ARGLU1, EDC4, STK24,
HEXIM1, RFC4, SRRM2, USP24, RPL10A, FHOD1, HDAC1, NSUN2, XAB2, RPLP0, BZW1, EIF2S3, ERCC1, LUC7L2, NOLC1, MED1, CDK8, RNF130, ERCC6L, NOL8, NOC3L, TFPI, TRMT2A, SNRNP40, TUBGCP3,
HNRNPF, LSM3, N4BP2L2, SRP72, RFC1, MATR3, MACF1, NCAPD2, RPS18, TLN1, TUBB4B, RPL36, EIF3C, YWHAB, DIDO1, H2AC7, AP2B1, EIF3B, LSM7, BSN, IARS1, PARP1, RPS9, IMPDH2, TNFAIP2,
CNOT1, FERMT1, POLR1C, SMARCE1, BOLA2, MED23, CPSF1, HSPD1, RNMT, LYAR, DSP, NDC80, TSG101, RCOR1, FLNA, CPNE1, DBN1, LEO1, RPL18, LRP11, NELFCD, CCDC86, RPL13A, AFF4, SRSF9,
PTBP1, COPA, NOP2, CAPZA1, FAF1, EFTUD2, FARP1, FXR1, RTCA, DDX39A, RUVBL1, PKM, SUMO3, EXOC7, UNC45A, NRG1, MED9, PDE4D, NRF1, HMGB3, HNRNPM, KLF13, CWC27, HSP90AB1, RPN1,
ACTB, PRMT5, GPKOW, HNRNPC, UCHL5, RPS20, PSMD12, DIAPH1, RBM22, PPIG, RPS13, SUMO1, DYNC1LI1, RBM12, EIF2S1, SNRPC, DDX47, TUBA4A, UHRF1, CCT2, MAP3K14, MPHOSPH10, CLNS1A, EIF4A1, VPS36,
COPS5, GNL2, NIPBL, CCDC137, PIP4K2C, TUBA1B, KIF4A, RACGAP1, U2SURP, DUS3L, CHEK1, ACLY, RPL28, CNOT10, HIP1R, RBFA, ENAH, STRAP, POLR2E, EHHADH, TOP2A, HTATSF1, PUS1, ADD3, TRA2A,
G3BP2, CLTC, THUMPD1, HS2ST1, NBN, HSPB1, PHF5A, RSL1D1, ERH, ECT2, METTL1, SLIRP, MED24, GNB4, RPS19, DNALI1, SCAF4, RPL30, DAZAP1, ANLN, UPF2, THRAP3, EIF3G, DDX6, RRP12,
TRAP1, DYNC1LI2, RPS15, ABT1, RBBP4, RPP38, RBM34, CASC3, RBMX, SPIN3, MKI67, MED12, NUP93, SNRPD1, RPL22L1, RXRB, GEMIN5, MED31, TXNL4A, TAF2, TIAL1, RANBP2, ATAD3A, MED17, RBM28,
SF3A1, MAP4, DHX15, NUDC, GNAS, SFI1, RPL21, AHNAK, IPO7, EPB41L2, HSDL2, CWC22, ACTC1, RNF32-DT, NONO, TP53, ACTN1, TRRAP, DGKZ, NELFA, HEXIM2, DDX1, SCRIB, DNAJC9, CAPN1,
ORC2, H1-5, PRKDC, LRRC47, PABPC1, PARVA, RPS8, EIF3I, PTBP2, TCOF1, ARID1A, SRPRA, GPHN, ELAVL1, PABPC4, FEN1, DDX21, SHOC2, ME2, CSE1L, PNN, PRKCI, SRPK2, KPNA2, CSN2,
RBM4, CLTB, SNRPD3, MED26, HNRNPU, PBXIP1, PSMD13, NUP107, SLC25A5, VCP, SRRT, EIF3D, RPS3, RPAP2, HNRNPL, CNOT12, GUF1, FUS, RPS2, HBS1L, UBC, LACTB, HMGB2, PCNT, ZBTB9,
CDC73, XRN2, IQGAP1, SMARCA5, RRP15, MSH6, AURKB, KIF2C, RFC3, COPG1, UBAP2L, NARS2, EPRS1, NUMA1, HSPA5, PRPF8, RPL14, CSNK2B, UMPS, EIF2S2, ARSB, PPM1B, PPM1D, DNAJA1, EIF4G1,
SRSF5, POLR2G, AFG2A, RPS29, POLR2I, EXOSC4, RPA1, CPSF3, ANAPC7, PRPF3, RPL22, MYO15B, SRSF10, TWF1, SUPT16H, GTF2E1, ZC3H14, CDK13, ARCN1, CHD9, WDR77, HSPB3, DNM1L, IGF2BP2, ESF1,
PPP1R10, NUP153, TMPO, PSIP1, TFAM, CDK3, SMARCD1, RANBP9, SRP9, LRRC59, DRG1, U2AF2, MCM5, GEMIN4, SAP18, NMT1, SART1, CSNK2A1, RPS4Y1, GSDME, TARDBP, RPL23, MED10, SNRNP27, PES1,
HNRNPH1, RPL11, INTS1, RRP8, NME2, PSTPIP2, SRSF3, DDX31, ELL2, CCT5, BUB1B, XRCC6, POLR1A, G3BP1, EXOSC10, CCNC, LAS1L, SF3B1, NIBAN2, ALYREF, GTF2B, LSM14A, SF3A3, CWF19L1, HARS1,
RPL26L1, MTREX, POLR2D, TPX2, KIF11, HSP90B1, RIF1, TSN, TAF15, CFL1, USP39, PLOD1, PFDN4, CAPRIN1, PRCC, HAUS7, PFDN6, LLPH, WEE1, RPL12, LUC7L, RPLP1, TOP2B, PSMC4, LRWD1,
DIS3, UBA5, HNRNPDL, ARRB1, CLPB, DMAP1, H1-10, RALY, ETV6, CPSF7, RPL3, AP2A2, FTSJ3, EIF4G3, TJP2, OXSR1, UBR5

Gene list: PRPF4B
pre-mRNA processing factor 4B. Pre-mRNA splicing occurs in two sequential transesterification steps, and the protein encoded by this gene is thought to be involved in pre-mRNA splicing and in signal transduction. This protein belongs to a kinase family that includes serine/arginine-rich protein-specific kinases and cyclin-dependent kinases (CDKs). This protein is regarded as a CDK-like kinase (Clk) with homology to mitogen-activated protein kinases (MAPKs). [provided by RefSeq, Jul 2008] (NCBI Entrez Gene Database, 8899)
Link: http://www.ncbi.nlm.nih.gov/gene/8899
